Organism: Mus musculus
Source: MSigDB 2026.2.Mm, GO biological process

Members (20):
Sqstm1, Hspa8, Luzp1, Igtp, Cstpp1, Ecsit, Irgm1, Trex1, Scoc, Washc4, Irgm2, Snf8, Ncln, Atg14, Elp6, Pcm1, Cmtm4, Tbx3, Trappc11, Tapbp

Set: GOBP_REGULATION_OF_PROTEIN_COMPLEX_STABILITY
regulation of protein complex stability
Exact source: GO:0061635
